# tRNA wobble adenosine to inosine editing

Organism: Macaca mulatta
Source: Gene Ontology annotations
Aspect: biological process
Evidence codes: IBA biological aspect of ancestor; IEA electronic annotation

The process in which an adenosine at position 34 of a tRNA is post-transcriptionally converted to inosine. The wobble nucleoside of the tRNA sequence  (position 34) corresponds to the first position of the anticodon.

Genes annotated directly (1):
- ADAT2 (adenosine deaminase tRNA specific 2): involved in, IBA; IEA

Identifier: GO:0002100
Parent terms: is a tRNA wobble base modification; is a adenosine to inosine editing
